KEGG_MEDICUS_REFERENCE_NRG_ERBB2_ERBB3_PATHWAY_P13K_SIGNALING
Homo sapiens, MSigDB 2026.2.Hs, KEGG MEDICUS pathways

Pathway Definition from KEGG: NRG -- ERBB3 -- ERBB2 -> PI3K -> PIP3 -> AKT -> MTOR. NRG-ERBB2/ERBB3 pathway (P13K signaling). Pathway ID: N01875. Pathway type: Reference. Pathway class: nt06543 NRG-ERBB signaling.

Exact source: N01875

Members (11):
- AKT1 (AKT serine/threonine kinase 1)
- AKT2 (AKT serine/threonine kinase 2)
- AKT3 (AKT serine/threonine kinase 3)
- ERBB2 (erb-b2 receptor tyrosine kinase 2)
- ERBB3 (erb-b2 receptor tyrosine kinase 3)
- MTOR (mechanistic target of rapamycin kinase)
- NRG1 (neuregulin 1)
- NRG2 (neuregulin 2)
- PIK3CA (phosphatidylinositol-4,5-bisphosphate 3-kinase catalytic subunit alpha)
- PIK3CB (phosphatidylinositol-4,5-bisphosphate 3-kinase catalytic subunit beta)
- PIK3CD (phosphatidylinositol-4,5-bisphosphate 3-kinase catalytic subunit delta)
